IL17C (Homo sapiens): relations recorded in curated interaction databases

IL17C interacts with APP (BioGRID) [PMID 21832049]; GRIN2A (BioGRID) [PMID 33961781]; MAX (BIND) [PMID 12808131]; MYC (BIND) [PMID 12808131]; PCK1 (BioGRID) [PMID 33961781]; PLEKHA4 (BioGRID) [PMID 31091453].